# DNA damage response, signal transduction resulting in transcription

Organism: Homo sapiens
Source: Harmonizome dataset GO Biological Process Annotations 2023
Set type: biological process
Association: gene-biological process associations from curated gene annotations
Measurement: association by literature curation

A cascade of processes initiated in response to the detection of DNA damage, and resulting in the induction of transcription. (Gene Ontology, GO_0042772)

Genes (10):
- RPS27L (ribosomal protein S27 like)
- HIPK2 (homeodomain interacting protein kinase 2)
- MUC1 (mucin 1, cell surface associated)
- TP53 (tumor protein p53)
- TFAP4 (transcription factor AP-4)
- KAT5 (lysine acetyltransferase 5)
- SP100 (SP100 nuclear body protein)
- FOXM1 (forkhead box M1)
- RPS6KA6 (ribosomal protein S6 kinase A6)
- MAD2L2 (mitotic arrest deficient 2 like 2)

Link: http://amigo.geneontology.org/amigo/term/GO_0042772
